Organism: Homo sapiens
Source: Harmonizome dataset COMPARTMENTS Text-mining Protein Localization Evidence Scores 2025
Set type: cellular component
Association: protein-cellular component associations from automated text-mining of biomedical literature
Measurement: association by text-mining

Genes (1000):
MYH14, RHOA, VCL, CDC42, FN1, TLN1, TLN2, ROCK1, CFL2, AKT1, FZR1, SRC, TGFB1, PTK2, CDH5, ZYX, CTNNB1, PPP1R12A, ROCK2, MYL2, TJP1, LIMK1, RHOC, ARHGAP35, MYL9,
FLNA, MYLK3, HCLS1, CTTN, VASP, ARHGEF2, MYL12B, CDH2, MSN, EZR, EGF, WAS, RHOB, CALM3, FSCN1, PFN1, CALML3, CALML6, CALML5, CALML4, WASL, RDX, BCAR1, FLNB, GAPDH,
RTKN, CALD1, SRF, PIK3CG, PIK3CA, CCN2, PIK3CB, PFN3, PFN4, CLSTN1, RABIF, CTNND1, SCIN, GSN, FLNC, ANLN, ILK, CDC42BPA, SNAI1, ITGB1, RND3, ACTN1, SMAD2, DIAPH3, MAPK3,
OCLN, DNAH8, MYOCD, MMP9, ARHGEF11, MRTFA, FHOD1, VTN, GNA12, ARHGAP1, MYBPC3, ARHGEF1, CD44, PIEZO1, ARHGDIA, MMP2, MYH9, YAP1, ACTN4, TPM1, ARHGEF12, ECT2, ERLN, TIAM1, EGFR,
PLEK2, PLEK, PALLD, ICAM1, LATS1, PECAM1, SMAD3, SNAI2, MCF2, PXDN, TP53, CAV1, MYH2, PXDNL, ACTG1, TNF, INS, TAGLN, MYC, MYO5A, MYLK, MMP14, MYO5C, WASF2, TGFB2,
COL1A1, SDC4, RAC2, RHOG, IL6, ZEB1, ARHGEF18, AGXT, MTOR, KDR, MYO5B, MYH10, PTK2B, PLEC, IL1B, VAV2, TPM2, JUN, PRKCA, VCAM1, PRKACG, PRKACB, CXCL12, GNA13, CASP3,
CRK, LIMK2, SHROOM3, EDN1, PTEN, IQGAP1, FGF7, TJP2, ARHGEF28, CXXC1, MYBPC2, DIAPH1, LOX, RUNX2, LIMA1, STARD13, SYNPO, AFDN, FGF10, S100A4, STAT3, PARD3, FGF4, NCK1, PARVA,
FGF8, TGFBR1, TRPV4, SCRIB, SLCO6A1, TMOD4, FGF18, FGF5, HSPB1, FGF9, FGF17, KRIT1, DOCK1, CCL2, FGF16, FGF3, ITGA5, UTRN, FGF20, AMOT, FGF22, FGF6, CCND1, ARHGAP29, RAP2B,
SYNE2, HIF1A, PIK3C3, GNAQ, MPRIP, POSTN, DAAM1, CLDN5, CAPZA2, HSPB2, IGF1, ACTA2, GSK3B, PDGFRB, CXCL8, PAK4, FYN, ARHGAP24, F11R, SMAD4, VAV1, ARF3, ITGB3, NEXN, MYL12A,
CAPZA1, MYH11, ARF6, TGFBR2, TRPC6, ERBB2, SERPINE1, NEB, PDLIM1, FGF13, RACGAP1, HSPB3, VWF, WNT5A, MYH6, TMOD1, CXCR4, SEPTIN9, ARHGAP5, LPAR1, TWIST1, CNN1, JTB, TEK, NPHS1,
ADD3, KANK1, TGFB3, THBS1, CTNNA1, ADD1, S1PR2, SEPTIN7, ZEB2, MYOC, TMOD3, FERMT2, TNS1, TPM3, SOX9, RAPGEF3, TGFB1I1, TRPM7, NF2, GJA1, TAGLN2, ADD2, MMP1, BAIAP2, DAPK3,
SYNE1, F2R, GRB2, ACTN2, CDK1, RND1, LIMS1, BGLAP, RHOU, LGALS4, DCN, IFNG, PPP1R14A, HSPG2, MAP2K1, RAB11A, ITGAV, RND2, NANOS3, ITGA2, ACTA1, SUN2, LMNA, THY1, CDH11,
TPM4, SELE, ARHGAP22, SOX2, EDA, CLDN7, ESR1, ARPC2, INF2, SHH, FMNL2, PDCD10, MRTFB, TAGLN3, EPHA1, SUN1, SPARC, ANGPT1, ARHGAP18, IL1A, PTPRC, ABL1, VIM, TIMP1, CGN,
SMURF1, ACTC1, LMNB1, FMNL1, PTPN11, CLDN1, VANGL2, EMD, NPHS2, MAPK8, SLTM, ANXA5, BMP2, NFKB1, TMSB4X, BMP4, BCL2, SMTN, MYO9B, SEPTIN6, PDGFRA, FOS, MYH7, ACAN, DVL1,
MMP3, RASIP1, RAB5A, LATS2, CSK, COL1A2, KNG1, WASF1, SSH1, EPS8, ENG, TMOD2, NECTIN1, HRAS, TJP3, PLAU, TRPC1, MARK2, GIT1, PDPN, PPARG, BRAF, LURAP1, SDC1, RAPGEF4,
POU5F1, NANOG, ITGB1BP1, APBB1IP, SHC1, MACF1, SYNE3, SEPTIN2, PRKG1, DDR1, EPB41, MAPK11, AKAP13, H2BC21, ACTN3, NEDD9, DES, CD34, LPAR2, MARVELD2, TEAD1, DNM2, DSTN, SH3PXD2A, PODXL,
MYO1B, FMN2, CD4, SLC9A1, ARHGEF25, MAPK1, S1PR3, PIEZO2, CNN3, MAPKAPK2, RHOJ, PRKCZ, COL3A1, PHACTR1, SMAD7, MAPK14, PATJ, WIPF1, TNS2, WNT3A, FLT1, CD8A, PARVG, ARHGEF6, SEMA3A,
IL10, KLF4, GLB1, PARVB, PLG, CELSR1, PRICKLE1, LPAR4, PTGS2, ACTG2, TRIP6, TNNT2, TNS3, DMD, CDKN2A, KRT14, ITGB4, SELENOP, CDPF1, EFNB2, RPS6KB1, GFAP, ANGPT2, MYL11, LIMD1,
TLR4, PRICKLE2, MYBPC1, ITGB2, FBN1, CD2AP, NOX4, TIMP2, MAPK12, H3-3B, MARCKS, KLF2, AMOTL2, ANKRD1, NES, PRKD1, RHOQ, H3C7, H3C13, H3-7, CDC42EP5, MAPRE3, HSP90AA1, H3-5, H3-4,
NTRK1, PPP1CB, PREX1, FMN1, RAP2A, AJUBA, MYL1, ARHGDIB, MYO18A, HSP90AB1, CDC42BPB, MYOD1, SORBS2, PKN1, HDAC6, TCHP, NOTCH1, PRICKLE3, SAV1, EPHA2, DBN1, IGF1R, LPAR3, MMP13, FBLIM1,
SVIL, RAP1A, MMP7, PLK1, RRAS, ITGA6, CDKN1B, PRICKLE4, CLIP1, LPP, STMN1, ANXA2, BMP7, LASP1, ABI1, TGFA, NT5E, KRT8, DDR2, CNN2, WDR1, CORO1B, ISL1, CAPN2, BGN,
EPRS1, TNS4, CXCL1, ARHGDIG, WNT11, MAPK13, MYO10, NR1I2, CGNL1, EFNB1, PDXP, PLAUR, DIAPH2, ENPP2, SORBS1, LIMCH1, POTEF, GIT2, CCNL2, DVL2, LMNB2, EPCAM, LPAR6, PLCG1, CDK2,
KANK2, PCNA, PLXNA1, AKAP12, MYLK2, ACTR3, LUM, FLT4, HBEGF, CDC42EP1, RAP1B, UNC45B, RIPK2, COL18A1, LCK, ITGA3, GLI1, NGF, AURKB, KRT18, PDGFB, RHOF, ARF1, IL4, CCL21,
RNASE3, PPP1R12B, CDK4, VCAN, ITGB5, DOCK3, MYH1, EFNA1, SPHK1, FERMT3, TEAD4, AXIN1, FGFR1, CCL5, SEPTIN11, CLDN2, TRIP10, ARRB1, ICAM2, RHOH, ARRB2, RICTOR, PHGDH, ARHGAP21, CCNA2,
DLL4, IBSP, AFAP1, PTPN12, SYNPO2, STIM1, KCTD11, HSPA4, PALS1, CBL, CREB1, CCDC88A, FHL2, PTPRB, PLXNB1, LMOD1, IL11, KIF23, EVL, JAG1, NUAK2, EGR1, ENTPD2, EPB41L4B, SP7,
FGF1, CTRL, WNT1, VAV3, RALA, MYO1A, HDAC9, ARHGEF17, COL4A1, CSF1, NID1, FOXC2, WT1, IL2, PLEKHG5, RAPH1, JAK2, STK11, VEGFC, MYL6, AMPH, PPP1CC, RHPN1, DKK1, POLDIP2,
ITGAM, AMOTL1, FERMT1, S1PR1, TIAM2, STK25, OBSCN, LYN, DOCK2, ARAP3, ACTR2, BCL2L1, AXL, TWF1, LEF1, NPPA, ACE, PTPN1, BIN1, MICAL1, KIT, MTSS1, ARHGEF3, GTPBP4, EIF2AK3,
MYPN, KRT19, WTIP, ITSN1, INSR, LPAR5, SLK, SOS1, ANXA1, CDC42EP3, CLDN4, EPHA4, CLDN3, SORBS3, RAB35, CLEC1B, CRKL, PRKD3, ERVW-1, CRB3, IL13, NHERF1, UNC45A, CCNB1, RALGDS,
APOE, WASF3, PROM1, BIRC5, LTBP1, LMO7, PDLIM4, TNFSF11, NCKIPSD, SLC2A4, CYTH3, MYOG, CXCR2, BAX, STK26, CTSS, MAP3K1, STRIP1, TCF21, ARHGAP31, CSF2, ARPC3, TGM2, EPHB2, ERVFRD-1,
NOX1, MYL3, OCRL, CAPN1, ERV3-1, RHOV, ARPC1B, CD274, ABL2, PKM, ARHGEF26, NCK2, RPS6KA1, ARHGAP17, CKM, CDK5, FMOD, CCNA1, RYR2, SRGAP1, GATA4, ITGA1, MAP4K4, PKN2, LMOD3,
COL2A1, DOCK10, L1CAM, SDC2, CYCS, MAPK7, EPHB4, LMOD2, PTPRA, LRPAP1, CYBB, FOXO1, NRP1, ARHGEF5, NGEF, HMGCR, SYK, PGR, PPM1F, IL17F, TWIST2, CD47, VANGL1, MDM2, CCR7,
RHOBTB1, INO80, NRAS, ITSN2, NUDT16L1, AGTR1, RAB8A, EP300, STK35, FGFR2, TRPC4, TRPC5, CCL19, TIE1, LYVE1, SCARB1, HPRT1, PCNT, CRB1, RYR1, CCR2, KRT5, PDGFA, ITPR1, HAS2,
FNBP1, PMCH, SPTAN1, PLAT, BDNF, P2RY2, LRP5, AKT2, ARHGEF10, CASP8, GPC1, SMAD6, GAP43, PACSIN2, AGRN, LOXL1, ARHGAP26, NFKBIA, ITGA4, PLXND1, CAPZB, CKB, SYNE4, PLOD2, STK24,
ADAM10, CDC42EP4, PHC3, SPHK2, CKMT2, LIF, LRP6, RAPGEF2, JAM3, EFNA2, MCAM, COL5A1, GOLPH3, NUMBL, DAB2, EEA1, RACK1, SEPTIN1, NCKAP1L, ZAP70, CD24, ESPN, ENTPD3, JAK1, DPYSL2,
SELPLG, RAB4A, RPS6KB2, SEMA4D, PKD1, JMY, NUMB, SCARB2, ITPR3, ENAH, PARP1, TRPC3, PLCD1, CKMT1B, TFRC, LGALS3, PAX6, CSRP3, TIMP3, CD36, FBLN5, NTN1, ENTPD8, WHAMM, PALD1,
DAPK1, PARD6A, DSG2, RAB6A, LEP, LDB3, SIRT1, COL4A2, LGR5, NUMA1, CYTH1, ALPL, F3, CXCL10, EDNRA, ARPC5, TEAD2, SRGAP2, NFATC1, LAMP1, NRG1, FNBP1L, ARHGAP15, ENTPD1, MYO9A,
PTK7, CRB2, PTCH1, CAVIN1, ACTR3B, ANGPTL4, CASP9, MYOT, AURKA, ACTR3C, THBS2, PARD6B, IRS1, ATM, LCP2, DAAM2, PLEKHG6, PLXNB2, TES, EFNB3, DST, HSPB6, PSMD5, GRHL3, NEBL,
RGS5, ESAM, BCR, ADRB2, EFNA5, THBD, GNA11, CLASRP, SEMA3F, CLDN18, MYO1E, YBX3, ADAM12, KERA, FZD7, CRY2, ERBB3, CYTH2, FZD6, MYH4, EPB41L5, PGF, CDKN3, NOG, PAX3,
RPTOR, CDH4, SOX17, PDLIM5, TLR2, TNMD, SFRP1, CXCL5, P4HA1, FOXO3, ETS1, STARD8, COL4A3, PHLDB2, AXIN2, SDCBP, SLC2A1, MAP4, E2F1, MST1R, HMGA2, ITGA11, S100A8, MAPRE1, TESK1,
NF1, FASLG, PLEKHA7, MICALL2, HSPA8, BUB1B-PAK6, ARHGEF40, GOLGA2, EPAS1, PI3, PROCR, SMOX, SH3PXD2B, ABR, S1PR5, NCKAP1, MYO18B, TNNT1, LOXL3, CDK6, CTNNA3, WWC1, HMMR, ERBB4, CSF3

Gene set: Actomyosin
Any complex of actin, myosin, and accessory proteins. (Gene Ontology, GO_0042641)
Link: http://amigo.geneontology.org/amigo/term/GO:0042641
